# PMC10247733-41408 2023 863 MOESM4 ESM.pdf-600-ZNF174 ZNF174

Organism: Homo sapiens
Source: Enrichr library Rummagene transcription factors
Set type: gene sets mined from supplementary tables of open-access papers
Resource: https://rummagene.com/

Genes (382):
TFPT, SSBP3, OR4F21, RBSN, BFAR, DLGAP5, SETDB1, CHCHD1, GTF3C2, THUMPD1, RPS13, LAMTOR3, KPNA4, SULT1A1, SRBD1, LEPROTL1, AKAP17A, SATB1, LRRC37B, TIMM8B, ZNF735, INTS1, MICOS13, FRG2C, NONO,
POLE, LRRC37A2, NSRP1, MFAP1, SHC1, HECTD1, SNRPC, DNTTIP2, GTF2F2, LIG4, SNRPGP15, MTIF3, TRRAP, OR4F3, UFL1, GMEB1, CYP4F3, TAF5, SLC25A3, NDUFA12, CHMP4B, ANAPC13, NAPG, FKBPL, PSMD12,
HEATR3, SIN3B, ASXL1, AKAP17BP, GEMIN2, MED14, PRPF31, SAP30BP, DET1, OR4F29, RBM15, RPL36A, CADPS2, DDOST, LINS1, MAGEB1, ATAD3C, OIP5, MTFP1, RTRAF, CCDC77, YBEY, H2BC13, INTS8, PAN2,
GPN3, LEO1, CHMP4BP1, EIF3A, RMND5A, DHFR2, DDB2, SENP6, HAUS4, ANKRD39, CCNA2, SMC4, RAMAC, GTF2H2, TAF1D, NDUFA11, FANCG, HSP90B1, FRG2, AFAP1, H2BC5, POLE3, ING2, PAXBP1, PAX5,
SRCAP, RBMX2, PI4KA, SRSF2, SARAF, SRSF3, MMS22L, CCDC127, BUB1, HNRNPR, DHFR, PPRC1, ANKLE2, MSL3, CCND3, TRA2B, USP18, AGAP1, SARNP, TAF11, DEFB106B, MAGEB4, LYRM2, CENPS-CORT, SRFBP1,
NDUFC2, ADAR, SCAF1, COPS7B, ICE1, BRD2, NFYB, NCAPG2, ZC3H11A, SNRPA1, SRP14, NUP98, ALG8, PTP4A2, WBP11, LRRC37A, YJU2B, RBM42, REV1, SF3B4, FAM32A, ARF1, ARHGAP45, GGPS1, EIF4G2,
CWC22, NOL7, NUP88, PSMD6, LAS1L, TMEM167A, BCLAF1, RAB6A, HNRNPDL, LUC7L2, CEP44, SYMPK, PEX26, RABGEF1, RTN4IP1, PCNT, PLK1, TMEM208, MARCHF6, SMC2, GPR22, SRSF7, VPS72, SUPT6H, SDHC,
ZWINT, XRCC1, NCOA2, RARS1, NCLN, GET1, SEH1L, GUK1, ARID4B, MAT2A, HNRNPA1, ERH, ATAD3A, GTF2H2C, ZNF506, TSGA10IP, FKBP9, POLA2, YWHAE, IREB2, STOML2, RNF225, HSDL2, NEMF, SUMO2,
ZFP62, PARN, ERCC8, BCL2L1, NDUFS7, RPS20, SEC14L1, NDUFC2-KCTD14, PEX12, ALG5, HPN, ABCC2, CENPS, PPP4R3B, SART1, RANBP2, PRP4K, AKIRIN2, FAM50A, PEX14, LRP10, DHX15, PSMD3, CCDC7, ZNF486,
PPP1R15B, ATP5ME, NCOA5, SULT1A3, SNRPG, CEP350, HDAC7, SNRNP27, DNAJB11, SYNCRIP, PCYT1A, ZNF722, UBE2J1, ODC1, CLN5, PRCC, HCCS, PRRC2C, CHAF1A, TAL1, TSEN54, HNRNPA1L3, ZC3H11B, RCOR1, XPO1,
EIF5B, SULT1A2, RAB7A, DDX24, SLX1A, STEAP3, DNAJC19, BCKDK, RPS27A, NOP14, ATMIN, TUBA1C, MNT, SHMT1, HSP90B2P, MDC1, ZNF679, EZH2, SPCS2, NIFK, SRSF9, NDUFA9, COMMD8, SRP68, SDE2,
SARS1, AAMP, MYSM1, MRPL28, CCT2, GTF2H2C_2, ZMYM4, GRSF1, IPMK, GAR1, GID8, SULT1A4, USP41P, KIF11, TXNDC15, MBD3, FRG2B, TRAPPC2, TUBGCP6, MAD2L2, MAF1, WTAP, U2AF2, SEM1, ABL1,
DEFB106A, LARP7, SGF29, SUPT20H, DNAJB6, RPS27, TRAPPC9, MRPL37, PALB2, ANKRD52, GPATCH4, NKAPD1, ECT2, BCL2, AIPL1, RRP36, SLX1B, NDUFA3, RAB6C, NDUFB4, AFTPH, NDUFB7, RPA1, LIMS1, MRPL58,
WBP4, LAMTOR1, NKX2-1, ATAD5, MOGS, PSMD14, ALYREF, SWSAP1, MAGEB2, ZNF407, OR4F16, PPP4R1, INO80D, ACTR6, BET1, GLRX3, SND1, CHERP, EP300, RBM7, BANP, ANAPC1, CTDSP2, PSME3, SKIC2,
HNRNPA1L2, DNAH10, DEK, PSMD8, EI24, SECISBP2, PLK4, KNTC1, TMEM87B, CNOT3, CCT7, SPAG5, ARHGAP1, EIF4E2, CNOT11, RAMACL, SNW1, CPOX, ATRX, TMEM184B, MIS12, RREB1, DCTN2, ANAPC10, CRH,
ALG11, LRRC37A3, ATAD3B, ZNF511, DGKQ, PSMA5, RAB6D

Study: PMC10247733
